Pathway: wax esters biosynthesis II
Species: Mus musculus
Database: MouseCyc, ConsensusPathDB

Genes (2):
- Dgat1 (diacylglycerol O-acyltransferase 1)
- Dgat2 (diacylglycerol O-acyltransferase 2)
